photosystem i
Homo sapiens, Harmonizome dataset COMPARTMENTS Text-mining Protein Localization Evidence Scores

A photosystem that contains an iron-sulfur reaction center associated with accessory pigments and electron carriers. In cyanobacteria and chloroplasts, photosystem I functions as a light-dependent plastocyanin-ferredoxin oxidoreductase, transferring electrons from plastocyanin to ferredoxin; in photosynthetic bacteria that have only a single type I photosystem, such as the green sulfur bacteria, electrons can go either to ferredoxin (Fd) -> NAD+ or to menaquinone (MK) -> Cytb/FeS -> Cytc555 -> photosystem I (cyclic photophosphorylation). (Gene Ontology, GO_0009522)

Set type: cellular component
Association: protein-cellular component associations from automated text-mining of biomedical literature
Measurement: association by text-mining

Genes (120):
BFSP2 GPR152 FDXR DECR1 FES ARPP21 SPX TSPO CELA2A CYP26A1 F2 SAMHD1 WBP1L TXN SOD2 PERP MGAM CARS2 TP53INP1 CLEC3A YJU2B UNK EFS CLEC2B PSCA
CLEC10A TAB1 CPA1 MDH2 MDH1 NFU1 PPOX AIP FDX1 SCNN1A SMAD4 CDSN CAT CTU1 CLCN2 PC PGP SCNN1B NDUFA13 FPGT DNAH8 CPA2 C1orf167 STK16 GAPDH
APC2 PNKD IGHG1 FBP1 CRYZ ZNF197 DDX5 FBP2 GFM2 SLC25A3 LGALS3BP SSR2 COQ6 NPB TNFRSF11A PCK1 PCK2 MED4 GGCX PSPH DGAT2L6 CXXC5 CELSR3 ALB OR2AG1
USP4 PPP1R8 DHX9 HIVEP3 SAR1B HACD3 AK3 GUSB UQCRFS1 BLVRB SIX2 CNTN3 ATP5PO GLUL PPAN ATP5PF BCAT1 ACP1 ATP12A SHMT1 ATP4A LAG3 STT3A SDHAF2 CA1
ATP5F1E LHFPL5 EP400 ASL PTGDR CASP7 NOD2 ROS1 LYZ HPD PPIA CPLX1 NT5C1A PARVA ECI1 SNRNP40 CGA EPGN ALDOC BMPR2
